Organism: Homo sapiens
Source: Gene Ontology annotations
Aspect: molecular function
Evidence codes: IEA electronic annotation

Genes annotated directly (1):
- ITPR1 (inositol 1,4,5-trisphosphate receptor type 1): enables, IEA

GO term: inositol 1,4,5-trisphosphate receptor activity involved in regulation of postsynaptic cytosolic calcium levels
Any inositol 1,4,5-trisphosphate receptor activity that is involved in regulation of postsynaptic cytosolic calcium ion concentration.
Identifier: GO:0098695
Synonyms: IP3 receptor activity involved in regulation of postsynaptic cytosolic calcium levels
Parent terms: is a inositol 1,4,5-trisphosphate-gated calcium channel activity
